DCTN3 (Homo sapiens): relations recorded in curated interaction databases

DCTN3 interacts with AATK (IntAct/BioGRID) [PMID 35384245]; ABCF3 (BioGRID) [PMID 33961781]; ACTA2 (BioGRID) [PMID 33961781]; ACTBL2 (IntAct/BioGRID) [PMID 28514442, 33961781]; ACTG1 (BioGRID) [PMID 35271311]; ACTR10 (BioGRID) [PMID 22863883]; ACTR1A (IntAct/BioGRID) [PMID 20360068, 22863883, 33961781, 34079125]; ACTR1B (IntAct/BioGRID) [PMID 22939629, 26186194, 28514442, 33961781]; AKR7A2 (BioGRID) [PMID 33961781]; AQP12B (BioGRID) [PMID 33961781]; ASPM (IntAct) [PMID 28436967]; ATXN1 (IntAct/BioGRID/HPRD) [PMID 16713569, 32814053]; AURKA (BioGRID) [PMID 32989298]; AURKAIP1 (IntAct/BioGRID) [PMID 29568061]; BAP1 (BioGRID) [PMID 35446349]; BIRC6 (BioGRID) [PMID 33961781]; C4BPB (BioGRID) [PMID 26186194, 33961781]; C9orf72 (IntAct) [PMID 29950492]; CA10 (IntAct/BioGRID) [PMID 26186194, 28514442]; CAPZA1 (BioGRID) [PMID 33961781]; CAPZA2 (IntAct/BioGRID) [PMID 26186194, 26496610, 28514442, 33961781]; CAPZB (BioGRID) [PMID 33961781, 35271311]; CCAR2 (BioGRID) [PMID 22863883]; CCL4 (BioGRID) [PMID 33961781]; CCL4L1 (BioGRID) [PMID 33961781].
DCTN3 interacts with CCL4L2 (BioGRID) [PMID 33961781]; CFTR (IntAct) [PMID 36012204]; CHTF18 (BioGRID) [PMID 33961781]; CLASP1 (BioGRID) [PMID 35271311]; CLIP1 (BioGRID) [PMID 35271311]; COASY (BioGRID) [PMID 33961781]; CSNK2A2 (BioGRID) [PMID 35271311]; CSPP1 (IntAct/BioGRID) [PMID 26186194, 28514442]; CST4 (BioGRID) [PMID 33961781]; CXCL14 (BioGRID) [PMID 33961781]; DCTN1 (IntAct/BioGRID/HPRD) [PMID 9722614, 10671518, 26638075, 27173435, 28514442, 32814053 and 1 more]; DCTN2 (IntAct/BioGRID/HPRD) [PMID 10671518, 22863883, 22939629, 26186194, 27173435, 28514442 and 3 more]; DCTN4 (BioGRID/HPRD) [PMID 10671518, 28718761]; DCTN5 (BioGRID) [PMID 33961781]; DCTN6 (IntAct/BioGRID) [PMID 28514442, 33961781]; DEFB127 (IntAct/BioGRID) [PMID 28514442, 33961781]; DIS3 (BioGRID) [PMID 33961781]; DUSP13A (BioGRID) [PMID 27432908]; DUSP13B (BioGRID) [PMID 27432908]; DUSP28 (BioGRID) [PMID 27432908]; DYNC1I2 (BioGRID) [PMID 28718761, 35271311]; DYNC1LI1 (BioGRID) [PMID 35271311]; DYNLL1 (BioGRID) [PMID 35271311]; DYNLT3 (BioGRID) [PMID 22939629]; EDRF1 (BioGRID) [PMID 33961781].
DCTN3 interacts with FAM89B (BioGRID) [PMID 33961781]; FHL2 (BioGRID) [PMID 22863883]; FLNB (BioGRID) [PMID 22863883]; FOXK2 (BioGRID) [PMID 33961781]; GPS2 (IntAct/BioGRID) [PMID 26186194, 28514442, 33961781]; GSK3B (IntAct/BioGRID) [PMID 21900206]; HSPA8 (BioGRID) [PMID 33961781]; INAVA (IntAct/BioGRID) [PMID 28514442]; INSYN1 (BioGRID) [PMID 33961781]; IRF2BP1 (BioGRID) [PMID 33961781]; KBTBD4 (BioGRID) [PMID 33417871]; KLF11 (IntAct) [PMID 32814053]; KLHL2 (IntAct/BioGRID) [PMID 28514442, 33961781]; KRT34 (IntAct/BioGRID) [PMID 32296183]; L1TD1 (IntAct/BioGRID) [PMID 26496610]; LEO1 (BioGRID) [PMID 22863883]; LMNB1 (BioGRID) [PMID 22863883]; LRIF1 (IntAct/BioGRID) [PMID 26496610]; MAD2L2 (IntAct/BioGRID) [PMID 26496610]; MAPK8IP3 (BioGRID) [PMID 33961781]; MAPRE1 (BioGRID) [PMID 35271311]; MARCHF7 (BioGRID) [PMID 33961781]; MAX (BIND) [PMID 12808131]; MED22 (BioGRID) [PMID 33961781]; MED4 (IntAct/BioGRID) [PMID 25281560].
DCTN3 interacts with MEN1 (BioGRID) [PMID 35850772]; MIS18A (IntAct/BioGRID) [PMID 28514442, 33961781]; MYC (BIND) [PMID 12808131]; N4BP2L1 (BioGRID) [PMID 33961781]; NACC2 (BioGRID) [PMID 33961781]; NEDD1 (BioGRID) [PMID 33961781]; NIN (BioGRID) [PMID 28718761]; NINL (BioGRID) [PMID 26485645]; NMI (BioGRID) [PMID 26186194]; NUP54 (IntAct/BioGRID) [PMID 32296183]; NUP58 (IntAct) [PMID 32814053]; NUP85 (BioGRID) [PMID 22863883]; PAF1 (BioGRID) [PMID 33961781]; PBX2 (BIND/IntAct/HPRD) [PMID 14667819]; PDGFD (IntAct/BioGRID) [PMID 28514442, 33961781]; PDXDC1 (BioGRID) [PMID 33961781]; PHF19 (BioGRID) [PMID 26186194]; PITX1 (IntAct/BioGRID) [PMID 32296183]; POMP (BioGRID) [PMID 33961781]; RAD17 (BioGRID) [PMID 33961781]; RELA (BioGRID) [PMID 33961781]; RGL3 (BioGRID) [PMID 33961781]; RGPD5 (BioGRID) [PMID 33961781]; RGPD6 (BioGRID) [PMID 33961781]; RIC8A (IntAct/BioGRID) [PMID 28514442].
DCTN3 interacts with RIN1 (BioGRID) [PMID 33961781]; RIPK1 (BioGRID) [PMID 33961781]; RNF181 (BioGRID) [PMID 29511261]; RPS19BP1 (IntAct/BioGRID) [PMID 28514442, 33961781]; RPS6KA2 (BioGRID) [PMID 33961781]; RPS6KA4 (BioGRID) [PMID 33961781]; RYBP (IntAct) [PMID 34316702]; SCLT1 (IntAct/BioGRID) [PMID 26638075]; SELENOO (BioGRID) [PMID 33961781]; SEPTIN14 (BioGRID) [PMID 33961781]; SNAP29 (BioGRID) [PMID 33961781]; STIL (BioGRID) [PMID 33961781]; SYMPK (BioGRID) [PMID 33961781]; TAF1 (BIND) [PMID 12808131]; THAP1 (IntAct/BioGRID) [PMID 26186194, 28514442]; THBS1 (BioGRID) [PMID 33961781]; THUMPD3 (BioGRID) [PMID 33961781]; TNKS1BP1 (BioGRID) [PMID 22863883]; TRIM55 (BioGRID) [PMID 31391242]; TRIM67 (BioGRID) [PMID 36215168]; TRIP12 (BioGRID) [PMID 33961781]; TRIP13 (IntAct/BioGRID) [PMID 32296183]; TWF1 (IntAct) [PMID 20360068]; UBE2L6 (BioGRID) [PMID 27684187]; UBE2M (BioGRID) [PMID 28581483].
DCTN3 interacts with UBXN6 (BioGRID) [PMID 33961781]; UQCRH (IntAct/BioGRID) [PMID 28514442, 33961781]; USHBP1 (IntAct/BioGRID) [PMID 32296183]; USP19 (BioGRID) [PMID 33961781]; VCPIP1 (BioGRID) [PMID 33961781]; VPS37C (IntAct/BioGRID) [PMID 32296183]; ZG16B (BioGRID) [PMID 33961781]; ZNF398 (BioGRID) [PMID 33961781]; ZNG1A (BioGRID) [PMID 33961781]; ZRANB1 (BioGRID) [PMID 35944360].